Organism: Escherichia coli K-12
Source: Gene Ontology annotations
Aspect: biological process
Evidence codes: EXP inferred from experiment; IBA biological aspect of ancestor; IDA direct assay; IEA electronic annotation; IEP expression pattern; IMP mutant phenotype; ISS sequence or structural similarity; NAS non-traceable author statement

Genes annotated directly (89):
- exuR (DNA-binding transcriptional repressor ExuR): acts upstream of or within, IMP PMID:7007313
- prpR (DNA-binding transcriptional dual regulator PrpR): acts upstream of or within, IDA PMID:15805526
- nrdR (NrdR transcriptional repressor): acts upstream of or within, IMP PMID:17496099 | involved in, IEA; IBA
- rseA (anti-sigma-E factor RseA): involved in, NAS PMID:9159522
- comR (DNA-binding transcriptional repressor ComR): acts upstream of or within, IEP PMID:22089859
- rseB (anti-sigma factor stabilizing protein RseB): involved in, NAS PMID:9159522
- rcsA (DNA-binding transcriptional activator RcsA): involved in, NAS PMID:12864862
- fur (DNA-binding transcriptional dual regulator Fur): involved in, IEP PMID:11466300; IBA
- envR (DNA-binding transcriptional repressor EnvR): acts upstream of or within, IMP PMID:18567659 | involved in, IEA
- gntR (DNA-binding transcriptional repressor GntR): acts upstream of or within, IDA PMID:14593252 | involved in, IEA
- rssB (regulator of RpoS): involved in, NAS PMID:8635466
- rutR (DNA-binding transcriptional regulator RutR): acts upstream of or within, IDA PMID:17919280; IDA PMID:18515344 | involved in, IDA PMID:17919280; IEP PMID:18515344; IEA
- mtlR (transcriptional repressor MtlR): acts upstream of or within, IMP PMID:8300537 | involved in, IBA
- yefM (YefM antitoxin of the YoeB-YefM toxin-antitoxin pair and DNA binding transcriptional repressor): involved in, IDA PMID:17170003
- srlR (DNA-binding transcriptional repressor SrlR): acts upstream of or within, IDA PMID:3062173
- mngR (DNA-binding transcriptional repressor MngR): acts upstream of or within, IDA PMID:14645248; IDA PMID:7805834 | involved in, IBA
- lexA (DNA-binding transcriptional repressor LexA): acts upstream of or within, IMP PMID:10760155 | involved in, IEP PMID:10760155; EXP PMID:19210620; EXP PMID:21529368; IEA; 1 more
- prlF (antitoxin PrlF): acts upstream of or within, IDA PMID:17706670
- hcaR (DNA-binding transcriptional dual regulator HcaR): acts upstream of or within, IDA PMID:11200225
- nac (DNA-binding transcriptional dual regulator Nac): acts upstream of or within, IDA PMID:11121068; IDA PMID:9495755
- ebgR (DNA-binding transcriptional repressor EbgR): acts upstream of or within, IMP PMID:3939708
- H-NS: involved in, IDA PMID:11886561; NAS PMID:15458420; IDA PMID:20015147; IEP PMID:20015147; 1 more
- malI (DNA-binding transcriptional repressor MalI): acts upstream of or within, IMP PMID:2670898
- tyrR (DNA-binding transcriptional dual regulator TyrR): acts upstream of or within, IMP PMID:4887504
- asnC (DNA-binding transcriptional dual regulator AsnC): acts upstream of or within, IDA PMID:2864330; ISS PMID:2864330
- cytR (CytR): acts upstream of or within, IMP PMID:7715459 | involved in, IEA
- nfeR (DNA-binding transcriptional repressor NfeR): acts upstream of or within, IDA PMID:24982304; IEP PMID:24982304
- argP (DNA-binding transcriptional dual regulator ArgP): acts upstream of or within, IDA PMID:10600368; ISS PMID:2034653
- nimR (DNA-binding transcriptional repressor NimR): acts upstream of or within, IDA PMID:25790494; IEP PMID:25790494
- marR (DNA-binding transcriptional repressor MarR): acts upstream of or within, IMP PMID:8383113
- lrp (DNA-binding transcriptional dual regulator Lrp): involved in, IEP PMID:8144448
- ydcI (DNA-binding transcriptional dual regulator YdcI): acts upstream of or within, IDA PMID:24962596
- sutR (DNA-binding transcriptional dual regulator SutR): acts upstream of or within, IDA PMID:25406449; IEP PMID:25406449
- acrR (DNA-binding transcriptional repressor AcrR): acts upstream of or within, IMP PMID:8821940 | involved in, IEA
- lrhA (DNA-binding transcriptional dual regulator LrhA): acts upstream of or within, IMP PMID:12123461
- dinJ (antitoxin/DNA-binding transcriptional repressor DinJ): involved in, IDA PMID:24898247
- fadR (DNA-binding transcriptional dual regulator FadR): acts upstream of or within, IMP PMID:6271734
- crp (DNA-binding transcriptional dual regulator CRP): acts upstream of or within, IDA PMID:15520470 | involved in, EXP PMID:15150239
- ygiV (DNA-binding transcriptional repressor YgiV): acts upstream of or within, IMP PMID:18309357 | involved in, IBA
- alsR (DNA-binding transcriptional repressor AlsR): acts upstream of or within, IDA PMID:9401019
- cpxR (DNA-binding transcriptional dual regulator CpxR): acts upstream of or within, IDA PMID:15686558; IDA PMID:16077119; IDA PMID:7883164; IDA PMID:9159398
- betI (DNA-binding transcriptional repressor BetI): acts upstream of or within, IEP PMID:8626294 | involved in, IEA
- modE (DNA-binding transcriptional dual regulator ModE): involved in, IDA PMID:9044285
- plaR (DNA-binding transcriptional repressor PlaR): acts upstream of or within, IDA PMID:10913096 | involved in, IBA
- mraZ (DNA-binding transcriptional repressor MraZ): acts upstream of or within, IEP PMID:24659771
- alaS (alanine--tRNA ligase/DNA-binding transcriptional repressor): acts upstream of or within, IDA PMID:6264314
- mqsR (mRNA interferase toxin MqsR): involved in, IMP PMID:16352847
- putA (fused DNA-binding transcriptional repressor/proline dehydrogenase/1-pyrroline-5-carboxylate dehydrogenase PutA): acts upstream of or within, IDA PMID:18586269
- rpoD (RNA polymerase sigma factor RpoD): involved in, NAS PMID:17351046
- rpoS (RNA polymerase sigma factor RpoS): involved in, NAS PMID:8635466
- pspF (DNA-binding transcriptional dual regulator PspF): acts upstream of or within, IDA PMID:15485810; IEP PMID:15485810
- ada (DNA-binding transcriptional dual regulator/DNA repair protein Ada): involved in, IDA PMID:7937881
- mcbR (DNA-binding transcriptional dual regulator McbR): acts upstream of or within, IDA PMID:18309357
- uidR (DNA-binding transcriptional repressor UidR): acts upstream of or within, IMP PMID:776934
- ycgZ (putative two-component system connector protein YcgZ): acts upstream of or within, IMP PMID:28713335
- marA (DNA-binding transcriptional dual regulator MarA): acts upstream of or within, IMP PMID:8383113
- ascG (DNA-binding transcriptional repressor AscG): acts upstream of or within, IDA PMID:1630307; ISS PMID:1630307
- mprA (DNA-binding transcriptional regulator MprA): acts upstream of or within, IMP PMID:8521301
- nemR (DNA-binding transcriptional repressor NemR): acts upstream of or within, IDA PMID:18567656 | involved in, IBA
- mntR (DNA-binding transcriptional dual regulator MntR): acts upstream of or within, IDA PMID:11466284
- pgrR (DNA-binding transcriptional repressor PgrR): acts upstream of or within, IDA PMID:23301696
- hprR (DNA-binding transcriptional dual regulator HprR): acts upstream of or within, IDA PMID:25568260; IEP PMID:25568260
- rcsB (DNA-binding transcriptional activator RcsB): acts upstream of or within, IMP PMID:12864862 | involved in, NAS PMID:12864862
- hipB (antitoxin/DNA-binding transcriptional repressor HipB): acts upstream of or within, IDA PMID:8021189
- rcnR (DNA-binding transcriptional repressor RcnR): acts upstream of or within, IDA PMID:16956381; IDA PMID:17120142 | involved in, IBA; IEA
- purR (DNA-binding transcriptional repressor PurR): acts upstream of or within, IMP PMID:3058703 | involved in, IEA
- dmlR (DNA-binding transcriptional regulator DmlR): involved in, IMP PMID:20233924
- chbR (DNA binding transcriptional dual regulator ChbR): acts upstream of or within, IMP PMID:2179048
- frmR (DNA-binding transcriptional repressor FrmR): acts upstream of or within, IMP PMID:15466022 | involved in, IBA; IEA
- rplD (50S ribosomal subunit protein L4): involved in, IMP PMID:13130133
- rsd (regulator of sigma D): involved in, NAS PMID:17351046
- cnu (H-NS- and StpA-binding protein): involved in, NAS PMID:15458420
- pdhR (DNA-binding transcriptional dual regulator PdhR): acts upstream of or within, IDA PMID:7783622; IDA PMID:8057842; IDA PMID:8262214; ISS PMID:2060763
- sgrR (DNA-binding transcriptional dual regulator SgrR): acts upstream of or within, IMP PMID:17209026 | involved in, IEA
- lacI (DNA-binding transcriptional repressor LacI): acts upstream of or within, IMP PMID:4870861
- arcA (DNA-binding transcriptional dual regulator ArcA): acts upstream of or within, IDA PMID:14711822; IDA PMID:2964639; ISS PMID:2984198
- rpoE (RNA polymerase sigma factor RpoE): involved in, NAS PMID:9159522
- bdcR (putative transcriptional regulator BdcR): acts upstream of or within, IMP PMID:21059164
- bluR (DNA-binding transcriptional repressor BluR): acts upstream of or within, IDA PMID:19240136
- yafQ (ribosome-dependent mRNA interferase toxin YafQ): involved in, IDA PMID:24898247
- aidB (isovaleryl-CoA dehydrogenase and DNA-binding transcriptional repressor): acts upstream of or within, IDA PMID:20889740; IEP PMID:20889740
- hdfR (DNA-binding transcriptional dual regulator HdfR): acts upstream of or within, IDA PMID:10913108 | involved in, IEA
- allR (DNA-binding transcriptional repressor AllR): acts upstream of or within, IDA PMID:10601204; IDA PMID:16546208 | involved in, IBA
- treR (DNA-binding transcriptional repressor TreR): acts upstream of or within, IDA PMID:7608078; ISS PMID:9148912 | involved in, IEA
- ycjW (DNA-binding transcriptional repressor YcjW): acts upstream of or within, IMP PMID:31253770
- kdgR (DNA-binding transcriptional repressor KdgR): acts upstream of or within, IDA PMID:15659677; IDA PMID:4359651; IMP PMID:4359651 | involved in, IBA; IEA
- fabR (DNA-binding transcriptional repressor FabR): acts upstream of or within, IDA PMID:11160901; IDA PMID:11859088
- murR (DNA-binding transcriptional dual regulator MurR): acts upstream of or within, IDA PMID:18723630 | involved in, IEA
- xynR (DNA-binding transcriptional repressor XynR): acts upstream of or within, IDA PMID:29087459 | involved in, IBA; IEA

Genes annotated directly: involved in, IEA (20):
- ulaR (DNA-binding transcriptional repressor UlaR)
- csgD (DNA-binding transcriptional dual regulator CsgD)
- dnaK (chaperone protein DnaK)
- araC (DNA-binding transcriptional dual regulator AraC)
- hipA (serine/threonine-protein kinase toxin HipA)
- stpA (DNA-binding transcriptional repressor StpA with RNA chaperone activity)
- metJ (DNA-binding transcriptional repressor MetJ)
- fis (DNA-binding transcriptional dual regulator Fis)
- relB (antitoxin/DNA-binding transcriptional repressor RelB)
- relE (mRNA interferase toxin RelE)
- flgM (anti-sigma factor for FliA (sigma(28)))
- trpR (DNA-binding transcriptional repressor TrpR)
- narL (DNA-binding transcriptional dual regulator NarL)
- dnaJ (chaperone protein DnaJ)
- nsrR (DNA-binding transcriptional regulator NsrR)
- pepA (aminopeptidase A/I)
- fliZ (DNA-binding transcriptional regulator FliZ)
- csqR (DNA-binding transcriptional dual regulator CsqR)
- nanR (DNA-binding transcriptional dual regulator NanR)
- slyA (DNA-binding transcriptional dual regulator SlyA)

Genes annotated directly: involved in, IBA (12):
dicD, frlR, GgaR, iclR, mhpR, umuD, yfaX, yidP, yihL, yjhI, ymfK, zur

Complexes and other annotated entities (11):
- rpoe-rsea-rseb sigma-antisigma complex: involved in, NAS PMID:9159522
- H-NS complex, dimeric: involved in, IDA PMID:11886561
- H-NS-Cnu transcription factor complex: involved in, NAS PMID:15458420
- CcdAB toxin-antitoxin complex: involved in, IDA PMID:2615761
- HipBA toxin-antitoxin complex: involved in, IEA
- rcsAB DNA-binding transcription factor complex: involved in, NAS PMID:12864862
- rpoS-rssB sigma-antisigma complex: involved in, NAS PMID:8635466
- H-NS complex, tetrameric: involved in, IDA PMID:11886561
- modE transcription regulation complex: involved in, IDA PMID:9044285
- rpod-rsd sigma-antisigma complex: involved in, NAS PMID:17351046
- DinJ-YafQ toxin-antitoxin complex: involved in, IDA PMID:24898247

Further genes annotated to more specific terms (28):
argR, cecR, cspA, cspC, cspE, deoR, dgoR, glaR, lldR, nikR, nusA, nusB, nusG, paaX, quuD, racR, rfaH, rof, rpoA, rpoB, rpoC, rpoZ, rpsD, rpsJ, suhB,
torI, ybeY, yqgF

GO term: negative regulation of DNA-templated transcription
Any process that stops, prevents, or reduces the frequency, rate or extent of cellular DNA-templated transcription.
Identifier: GO:0045892
Synonyms: down regulation of transcription, DNA-dependent; down-regulation of transcription, DNA-dependent; downregulation of transcription, DNA-dependent; negative regulation of cellular transcription, DNA-dependent; negative regulation of transcription, DNA-dependent; negative regulation of transcription, DNA-templated
Parent terms: is a regulation of DNA-templated transcription; is a negative regulation of RNA biosynthetic process
Regulates: negatively regulates DNA-templated transcription
Child terms with annotated genes: carbon catabolite repression of transcription (1); negative regulation of termination of DNA-templated transcription (19); negative regulation of DNA-templated transcription initiation (16)
